Organism: Homo sapiens
Source: Enrichr library Reactome 2022
Set type: genes taking part in a curated pathway
Resource: https://reactome.org/download-data

Genes (16):
- FGF1 (fibroblast growth factor 1)
- ANOS1 (anosmin 1)
- KL (klotho)
- FGFR1 (fibroblast growth factor receptor 1)
- FGF10 (fibroblast growth factor 10)
- FGF5 (fibroblast growth factor 5)
- FGF4 (fibroblast growth factor 4)
- FGF13 (fibroblast growth factor 13)
- FGF9 (fibroblast growth factor 9)
- FGF20 (fibroblast growth factor 20)
- FGF3 (fibroblast growth factor 3)
- FGF8 (fibroblast growth factor 8)
- FGF17 (fibroblast growth factor 17)
- FGF23 (fibroblast growth factor 23)
- FGF22 (fibroblast growth factor 22)
- FGF6 (fibroblast growth factor 6)

Gene set: FGFR1 Ligand Binding And Activation R-HSA-190242
